Organism: Homo sapiens
Source: Enrichr library Rare Diseases AutoRIF Gene Lists
Set type: genes associated with a disease
Resource: https://amp.pharm.mssm.edu/geneshot/

Genes (44):
- ACR (acrosin)
- AHR (aryl hydrocarbon receptor)
- BAD (BCL2 associated agonist of cell death)
- BCR (BCR activator of RhoGEF and GTPase)
- C3 (complement C3)
- CCN2 (cellular communication network factor 2)
- CCR3 (C-C motif chemokine receptor 3)
- CD34 (CD34 molecule)
- CD4 (CD4 molecule)
- CD40 (CD40 molecule)
- CEL (carboxyl ester lipase)
- CRP (C-reactive protein)
- CSF3R (colony stimulating factor 3 receptor)
- EFS (embryonal Fyn-associated substrate)
- ENDOU (endonuclease, poly(U) specific)
- FES (FES proto-oncogene, tyrosine kinase)
- FIP1L1 (factor interacting with PAPOLA and CPSF1)
- GAL (galanin and GMAP prepropeptide)
- GZMB (granzyme B)
- HLA-A (major histocompatibility complex, class I, A)
- HP (haptoglobin)
- IL13 (interleukin 13)
- IL17C (interleukin 17C)
- IL6 (interleukin 6)
- ITCH (itchy E3 ubiquitin protein ligase)
- KIT (KIT proto-oncogene, receptor tyrosine kinase)
- KY (kyphoscoliosis peptidase)
- LARS1 (leucyl-tRNA synthetase 1)
- LAT (linker for activation of T cells)
- LIF (LIF interleukin 6 family cytokine)
- MAL (mal, T cell differentiation protein (MAL blood group))
- MMP13 (matrix metallopeptidase 13)
- NSF (N-ethylmaleimide sensitive factor, vesicle fusing ATPase)
- PAM (peptidylglycine alpha-amidating monooxygenase)
- PDF (peptide deformylase, mitochondrial)
- PDGFRA (platelet derived growth factor receptor alpha)
- POLE (DNA polymerase epsilon, catalytic subunit)
- PRKN (parkin RBR E3 ubiquitin protein ligase)
- PTS (6-pyruvoyltetrahydropterin synthase)
- RHO (rhodopsin)
- SCT (secretin)
- STAT3 (signal transducer and activator of transcription 3)
- TGFB1 (transforming growth factor beta 1)
- TNF (tumor necrosis factor)

Gene set: Eosinophilic fasciitis
